negative regulation of meiotic nuclear division (GO:0045835)
Homo sapiens, miEAA, GO Annotations indirect mature

microRNAs (5):
hsa-miR-193b-3p hsa-miR-192-5p hsa-miR-215-5p hsa-miR-151a-3p hsa-miR-26b-5p
